# GOMF_PHOTORECEPTOR_ACTIVITY

Organism: Mus musculus
Source: MSigDB 2026.2.Mm, GO molecular function

photoreceptor activity

Members (10):
- Rrh (retinal pigment epithelium derived rhodopsin homolog)
- Rho (rhodopsin)
- Opn5 (opsin 5)
- Gpr88 (G-protein coupled receptor 88)
- Opn4 (opsin 4 (melanopsin))
- Opn1sw (opsin 1 (cone pigments), short-wave-sensitive (color blindness, tritan))
- Opn3 (opsin 3)
- Opn1mw (opsin 1 (cone pigments), medium-wave-sensitive (color blindness, deutan))
- Gpr52 (G protein-coupled receptor 52)
- Rgr (retinal G protein coupled receptor)

Exact source: GO:0009881
